C8orf33
Homo sapiens, Enrichr library huMAP

Set type: proteins that physically interact with the named protein or belong to its complex
Resource: http://proteincomplexes.org/

Genes (11):
CHLSN, EBNA1BP2, FTSJ3, FYTTD1, GTPBP4, NOP56, NSD2, PPAN, RBM28, RPL26, TENT4B
